Organism: Homo sapiens
Source: GenCC gene-disease validity submissions

Genes (1):
- ERAL1 (Era like 12S mitochondrial rRNA chaperone 1): limited (unknown, Labcorp Genetics (formerly Invitae)) PMID:28449065; moderate (autosomal recessive, PanelApp Australia) PMID:28449065

Disease: Perrault syndrome 6
Identifier: MONDO:0033047
